Organism: Homo sapiens
Source: DisGeNET, all sources
Class: Disease or Syndrome

Score 0.1 to 0.3 (1):
FARS2

Score below 0.1, mostly text-mined (11):
BDNF AADAT CUX1 HCLS1 IL2RB MCC TCF3 TNFRSF1B KHSRP PSIP1 SIGLEC7

Disease: Detrusor and sphincter dyssynergia
UMLS: C0341747
